nontuberculous
Homo sapiens, Harmonizome dataset GeneRIF Biological Term Annotations

Set type: biological term
Association: gene-biological term associations from literature-supported statements describing functions of genes
Measurement: association by literature curation

Genes (10):
- TLR2 (toll like receptor 2)
- IL12B (interleukin 12B)
- CFTR (CF transmembrane conductance regulator)
- IL1B (interleukin 1 beta)
- VDR (vitamin D receptor)
- TREML1 (triggering receptor expressed on myeloid cells like 1)
- IL12RB1 (interleukin 12 receptor subunit beta 1)
- HLA-DRB1 (major histocompatibility complex, class II, DR beta 1)
- HLA-DQB1 (major histocompatibility complex, class II, DQ beta 1)
- ADA (adenosine deaminase)
